# mitochondrial electron transport, ubiquinol to cytochrome c (GO:0006122)

Organism: Saccharomyces cerevisiae
Source: YeastEnrichr library GO Biological Process 2018
Set type: genes annotated to a Gene Ontology biological process

Genes (13):
COB, COR1, CYC1, CYC7, CYT1, MAS1, QCR10, QCR2, QCR6, QCR7, QCR8, QCR9, RIP1
